Organism: Candida albicans SC5314
Source: Gene Ontology annotations
Aspect: biological process
Evidence codes: IBA biological aspect of ancestor

Genes annotated directly: involved in, IBA (7):
- CAALFM_C101160CA (exosome non-catalytic core subunit)
- CAALFM_C106540CA (exosome non-catalytic core subunit)
- CAALFM_C109790CA (TRAMP complex RNA-binding subunit)
- CAALFM_C209160WA (exosome non-catalytic core subunit)
- CAALFM_C403740WA (exosome non-catalytic core subunit)
- RRP42 (exosome non-catalytic core subunit)
- RRP6 (exosome nuclease subunit)

GO term: nuclear polyadenylation-dependent rRNA catabolic process
The chemical reactions and pathways occurring in the nucleus and resulting in the breakdown of a ribosomal RNA (rRNA) molecule, including RNA fragments released as part of processing the primary transcript into multiple mature rRNA species, initiated by the enzymatic addition of a sequence of adenylyl residues (polyadenylation) at the 3' end the target rRNA.
Identifier: GO:0071035
Parent terms: is a nuclear RNA surveillance
